Gene list: serine/threonine protein kinase complex (GO:1902554)
Species: Caenorhabditis elegans
Database: WormEnrichr library GO Cellular Component GeneRIF
Set type: genes linked to the term through PubMed papers that mention both

Genes (84):
aak-2, atf-7, atgl-1, atx-2, bub-1, bub-3, cdc-37, cdc-42, cdk-8, cebp-1, ceh-23, cep-1, cgh-1, cng-3, cnnm-1, cnnm-3, cpb-3, crtc-1, csn-5, cyk-4, daf-12, daf-16, din-1, dlk-1, ets-4,
gei-17, gld-1, gpr-1, gpr-2, hif-1, hlh-2, hlh-3, hpk-1, hsf-1, hsp-1, hsp-90, ins-11, ire-1, kin-10, kin-3, klp-19, let-99, lid-1, lin-1, lin-12, lin-35, lin-5, lit-1, lrk-1, madd-3,
mdt-15, nhr-49, par-1, par-3, par-4, par-5, par-6, pat-4, pept-1, phb-1, pkc-2, plk-1, plk-2, pmk-3, ral-1, rict-1, rsks-1, sek-3, sfa-1, skn-1, sma-6, smg-8, smg-9, sur-2, svh-2,
syp-4, unc-112, unc-23, unc-6, unc-82, vab-1, wrm-1, ztf-8, zyg-11
